Organism: Homo sapiens
Source: ChEA3 tissue library, endocrine glands
Content: genes co-expressed with the factor in samples of this tissue

Co-expressed genes (300):
KLF8, FAM227B, ISLR2, WDR59, PAEP, IRAK1BP1, GPR82, FBXW12, HEATR5B, PARP11, NTAN1, ZNF260, CFAP206, CIBAR1P2, ZNF66, ADAM3A, WFDC8, THAP9, PPP1R27, TMEM119, NOL9, PCDHGA5, RPL10P3, RP11-603K19.1, TTLL9,
PPIAL4G, KIAA1210, EIF3EP2, RPL31P50, SLIRP-OT1, EIF4BP2, NALCN, KCNAB3, ING2, KHDC1, ACOXL, ZNF500, FANCC, POLR1D, HCN1, ATP8B5P, GSG1, DDX50P1, RPL12P26, RP11-465I4.3, CEP112, RP11-510I6.2, RPL12P7, NR2E1, NPHS2,
MARCKSL1P2, C1orf146, AC005740.3, PLPPR4, AC005077.7, FAR2P3, HACE1, ZNF8, FFAR2, CCL15, MALRD1, ALOX12P2, RPP21, NPM3, TRIM39, PRR7, CLSPN, NCF4, UGT1A1, STOML1, CASP10, CATSPERB, TECRP1, ACSM2B, C20orf144,
FAM27E3, SLC16A12, PDSS2, PLAC9, CIART, MIDEAS, ZC3H12D, RP11-169L17.3, RPL7P9, BCORP1, ZNF876P, ADAM22, CDH7, AC136289.1, NAGK, UBE3D, GALNTL5, RP11-570L14.1, LRCH3, BST1, SLC9A4, SHISA9, NR1I3, CYP2B6, FRY,
GPATCH11, FAM86DP, TNNT2, VWA5B1, PLPPR2, SAG, TYW2, LIN28B, C12orf43, POU5F2, CDYL, ARFRP1, GTF2H2, GCSH, AC013262.1, AC009237.8, RP11-153I24.5, RP11-646D13.1, SLC8B1, MS4A7, TTLL7, MTBP, STPG1, MKNK1, SFT2D3,
MPLKIP, CORO2A, GCSHP5, CCDC150, TTC34, ZNF665, AGMO, ZNF540, TJP1, RHOXF2, CYP4F8, HSD17B7, RP11-805L22.2, RPL34P31, SLC36A3, PDZD7, OPHN1, RPP14, RPH3A, PCLAF, RPL32P3, AACS, CDKAL1, RP4-569D19.5, ZNF585B,
ATP5MJ, CNTLN, CD27, CYSLTR1, SLC35F1, PAPOLG, DRC9, PLA2G4E, BRIP1, EXPH5, MICB, ZNF880, SPECC1L-ADORA2A, ZNF268, NIPAL1, CSF3R, ACAN, LHX9, P2RX5-TAX1BP3, AKAP10, ZNF320, MNS1, GS1-184P14.2, PARPBP, LRAT,
DTD2, FOXP2, DCLRE1C, RP11-77I22.4, TENT4B, SPATA32, RGMA, CHURC1, RP11-331G2.6, GNG7, MTMR10, ZBTB37, IGFLR1, ANKS3, KLHL6, KRT8P43, FLACC1, ISG20, RNF121, ALG11, TPP2, AJUBA, PRDM5, TBC1D24, SLC68A1,
CMBL, ZNF157, ZNF506, INPP5E, RPL12P1, MTHFD2P1, HYPK, CDKL5, AARS2, HVCN1, SRARP, RGS12, DNAH17, IQANK1, GPR137C, RERG, PNLIPRP1, HECW2, NME6, SCRN3, CREG2, ZNF212, MINAR2, KLHDC8B, CCDC141,
RP3-472M2.2, FARSB, C5AR1, ZCCHC9, HERC2P9, NUDT7, EIF2AK2, AC092570.3, ANK1, ZSCAN25, AC006042.8, PFAS, HELB, TRUB2, RNASEH2B, AC007679.1, KLRD1, SRSF8, BRD4, WDPCP, SFXN1, ZNF587, RNASEK-C17orf49, RP11-621K7.1, HERC2P5,
ACTR10, ZBTB8B, SAA2, TRMT10B, HERC2P8, SLITRK2, SRGAP3, QPCTL, FCN1, NAPG, ZNF37BP, DIRAS2, CCDC90B, PXYLP1, NUP43, FTO, LZTS2, ZNF793, SHANK2, HAX1, EP400P1, ATP1B2, BRDT, TESPA1, COG1,
ODR4, ITGAD, UTP6, APBA2, PUS7L, HOXB13, TMEM169, UBR1, ZNF724, SLC30A4, ZNF576, TECR, GP2, TRMT2B, XKR4, PIGBOS1, DFFA, GRM6, SKINT1L, TRIM72, HAMP, AFG3L1P, XPNPEP3, SCUBE1, UBBP5

Transcription factor: ZNF253 (zinc finger protein 253)
